hippocampus granule cell layer
Mus musculus, Alliance of Genome Resources curated wild-type expression

Identifier: EMAPA:35406
Parent terms: is a hippocampus layer
Aspect: anatomical structure

Genes expressed here (48):
- Sorl1 (sortilin-related receptor, LDLR class A repeats-containing): (TS28, RNA in situ) PMID:9726247
- Jph4 (junctophilin 4): (TS28, RNA in situ) PMID:14559359
- Mapt (microtubule-associated protein tau): (TS28, immunohistochemistry) PMID:23035120
- Tenm4 (teneurin transmembrane protein 4): (TS28, RNA in situ) PMID:12915301
- Pcna (proliferating cell nuclear antigen): (TS28, immunohistochemistry) PMID:17175204
- Socs7 (suppressor of cytokine signaling 7): (TS28, RNA in situ) PMID:15494444
- Dlg1 (discs large MAGUK scaffold protein 1): (TS28, RNA in situ) PMID:18618587
- Tnk2 (tyrosine kinase, non-receptor, 2): (TS28, RNA in situ) PMID:16052498
- Ncstn (nicastrin): (TS28, immunohistochemistry) PMID:18456655
- Prmt8 (protein arginine N-methyltransferase 8): (TS28, immunohistochemistry) PMID:19576965
- Ric8a (RIC8 guanine nucleotide exchange factor A): (TS28, knock-in reporter) PMID:12971991
- H1f10 (H1.10 linker histone): (TS27, immunohistochemistry) PMID:28766996
- Phf6 (PHD finger protein 6): (TS27, immunohistochemistry) PMID:17698420
- Zbtb20 (zinc finger and BTB domain containing 20): (TS28, immunohistochemistry) PMID:11744704
- Hspb8 (heat shock protein family B (small) member 8): (TS28, RNA in situ) PMID:22213583
- Dcx (doublecortin): (TS28, RNA in situ) PMID:14550532
- Smarca5 (SNF2 related chromatin remodeling ATPase 5): (TS27, RNA in situ) PMID:11359880
- Nanos1 (nanos C2HC-type zinc finger 1): (TS28, RNA in situ) PMID:12834871
- Pacsin1 (protein kinase C and casein kinase substrate in neurons 1): (TS28, immunohistochemistry) PMID:23035120
- Pcdhga12 (protocadherin gamma subfamily A, 12): (TS28, RNA in situ) PMID:10403819
- Coro1c (coronin, actin binding protein 1C): (TS28, immunohistochemistry) PMID:15813925
- Nes (nestin): (TS27, immunohistochemistry) PMID:28766996
- Sema6c (sema domain, transmembrane domain (TM), and cytoplasmic domain, (semaphorin) 6C): (TS28, RNA in situ) PMID:17029982
- Tenm2 (teneurin transmembrane protein 2): (TS28, RNA in situ) PMID:12915301
- Mki67 (antigen identified by monoclonal antibody Ki 67): (TS27, immunohistochemistry) PMID:28766996
- Neurod1 (neurogenic differentiation 1): (TS28, immunohistochemistry) PMID:17175204; (TS28, RNA in situ) PMID:7754368
- Ikzf4 (IKAROS family zinc finger 4): (TS28, RNA in situ) PMID:10218586
- Extl3 (exostosin-like glycosyltransferase 3): (TS28, RNA in situ) PMID:15246697
- Smarca1 (SNF2 related chromatin remodeling ATPase 1): (TS27, RNA in situ) PMID:11359880; (TS28, RNA in situ) PMID:11359880
- Mef2d (myocyte enhancer factor 2D): (TS27, RNA in situ) PMID:8614558; (TS28, RNA in situ) PMID:8614558
- Epha4 (Eph receptor A4): (TS28, RNA in situ) PMID:7609620
- Lpar4 (lysophosphatidic acid receptor 4): (TS28, immunohistochemistry) PMID:41411209
- Nr3c2 (nuclear receptor subfamily 3, group C, member 2): (TS28, immunohistochemistry) PMID:11338179
- Slc30a3 (solute carrier family 30 (zinc transporter), member 3): (TS28, RNA in situ) PMID:12401442
- Efhd2 (EF hand domain containing 2): (TS28, immunohistochemistry) PMID:25133820
- Podxl (podocalyxin-like): (TS28, RNA in situ) PMID:15661640
- Ppt1 (palmitoyl-protein thioesterase 1): (TS28, immunohistochemistry) PMID:10611498
- Jph3 (junctophilin 3): (TS28, RNA in situ) PMID:14559359
- Ralgapa1 (Ral GTPase activating protein, alpha subunit 1): (TS28, RNA in situ) PMID:12200424
- Apex1 (apurinic/apyrimidinic endonuclease 1): (TS28, RNA in situ) PMID:7656403
- Pgbd5 (piggyBac transposable element derived 5): (TS28, RNA in situ) PMID:24180413
- Cadm3 (cell adhesion molecule 3): (TS28, immunohistochemistry) PMID:15893517
- Usp29 (ubiquitin specific peptidase 29): (TS28, RNA in situ) PMID:10958632
- Rbfox3 (RNA binding protein, fox-1 homolog (C. elegans) 3): (TS28, immunohistochemistry) PMID:19576965
- Npy5r (neuropeptide Y receptor Y5): (TS28, RNA in situ) PMID:9722158
- Rcan1 (regulator of calcineurin 1): (TS28, RNA in situ) PMID:11231093
- Bcl2l1 (BCL2-like 1): (TS28, RNA in situ) PMID:7753802
- Neurod6 (neurogenic differentiation 6): (TS28, knock-in reporter) PMID:17146780
